Organism: Homo sapiens
Source: Harmonizome dataset GeneSigDB Published Gene Signatures
Set type: PubMedID
Association: gene-PubMedID associations by PubMedID of publication reporting gene signature
Measurement: association by data aggregation

Genes (26):
- IL2RB (interleukin 2 receptor subunit beta)
- MLF2 (myeloid leukemia factor 2)
- BAK1 (BCL2 antagonist/killer 1)
- PIM1 (Pim-1 proto-oncogene, serine/threonine kinase)
- LMO2 (LIM domain only 2)
- CDH11 (cadherin 11)
- ATF4 (activating transcription factor 4)
- CCR1 (C-C motif chemokine receptor 1)
- CXCL9 (C-X-C motif chemokine ligand 9)
- HCLS1 (hematopoietic cell-specific Lyn substrate 1)
- PLEKHO1 (pleckstrin homology domain containing O1)
- RAB18 (RAB18, member RAS oncogene family)
- LAMA5 (laminin subunit alpha 5)
- AURKB (aurora kinase B)
- CCL16 (C-C motif chemokine ligand 16)
- GSTT1 (glutathione S-transferase theta 1)
- ANXA11 (annexin A11)
- LGALS3BP (galectin 3 binding protein)
- MCM3 (minichromosome maintenance complex component 3)
- MAP1B (microtubule associated protein 1B)
- CCNI (cyclin I)
- RPSA (ribosomal protein SA)
- PNP (purine nucleoside phosphorylase)
- ITGAV (integrin subunit alpha V)
- EPS15 (epidermal growth factor receptor pathway substrate 15)
- GNRH1 (gonadotropin releasing hormone 1)

Gene list: 15846300-Table2a
Study: PMID:15846300
Link: http://genesigdb.org/genesigdb/signaturedetail.jsp?signatureId=15846300-Table2a
